Organism: Rattus norvegicus
Source: ChIP-Atlas target genes
Method: ChIP-seq peaks within 1 kb of the transcription start site, averaged over public experiments; at most 1,000 genes are listed

Genes ranked by mean peak score (1000):
Tas2r108, Taf1, Lgr5, Zfp703, Apoc4, Phyh, Zfp142, Bcs1l, Gulo, Nadk2, Ifnar1, Slc25a28, Dennd11, Cyb5r4, Supt4h1, Dnmt1, Snx17, Nop56, Eif2b4, Mgst1, Dpp9, Nr1d1, Oga, Rnaseh2a, Prdx2,
Tfrc, Nr5a2, Tmem41b, Tpk1, Wasl, Lect2, Fbl, Rpl34, Daxx, Zfp707, Sephs2, Ptov1, Smarcal1, Prpsap2, Sod2, Gde1, Slco1a4, Cln8, Dbp, Csnk1a1, Abcc2, Mtmr14, Hip1, Dut, Nol8,
Cxxc1, Prkdc, Mcm4, Per2, Amotl2, Mblac1, Ift27, Knstrn, Aaas, Rnf31, Psme2, Tas2r114, Plpp5, Pros1, Slc35f5, Por, Lars1, Asah1, Zfp707l1, Slc9d1, Dcun1d2, Slc22a28, Fam222a, Sigmar1, Slc16a4,
Tbc1d31, Ambra1, Nr4a1, Mmp19, Rpl22, Dcaf11, Tpmt, Zkscan1, Zfp775, Pdzd9, Tnfrsf25, Idh2, Atg16l2, Rgn, Chrd, Irgq, Taf2, Ddx20, Apoe, Akap13, Zfp503, Or2aj4, Fut7, Akirin1, Pmvk,
Nelfa, Phospho1, Them6, Tmem37, Pdia4, Taf15, Thap4, Meis1, Clns1a, Ugt1a5, Exoc6, Srxn1, Sh2b1, Ankrd13a, Abt1, Etv6, Fsip1, Scyl2, Slc29a1, Slx4ip, Mkks, C7h19orf25, Tmem248, Smpd3, Mat1a,
Pip4k2b, Hacd3, Cat, Ptprg, Zfand3, Dohh, Slc1a2, Ppib, Fam110a, Ywhaz, Prrc1, Lrrc8a, Ptcd2, Mrps27, Diaph1, Shc1, Hdac1, Cks1b, Mlst8, Creld1, Sdhaf2, Cpsf7, Necap2, Exo1, Vamp1,
Phf12, Rita1, Habp2, Ddx54, Zfp622, Prpf40a, Arl6ip6, Raph1, Leprotl1, Hnrnpa3, Tbc1d17, Akt1s1, Eef1a1, Yaf2, Acss3, Esrp2, Gabarapl2, Nedd4, Zmiz1, Iqch, Aagab, Pcgf1, Zng1a, Narf, Ces1c,
Asnsd1, Cdt1, Dot1l, Rnf20, Ska2, Prr11, Gtpbp4, Mettl25, Ccdc59, Rrp1, Pars2, Recql4, Lrrc14, Celsr3, Xab2, Pet100, Ttc39d, Srsf7, Slc46a3, Pafah1b3, Atp5pd, Ccnd1, Slc25a14, Get3, Adcy6,
Srrd, Omp, Atoh8, Cyp7a1, Pole3, C5h9orf43, Dhrs7b, Cul2, Slc35e2b, Nkd1, Snrk, Nhej1, Fdx2, Klhdc10, Phrf1, T2, Stard4, Gmnn, Nolc1, Akr1b10, Fip1l1, Snrnp200, Rab7a, Agpat1, Slc38a2,
Pip5k1c, Ado, N4bp2l2, Ccl28, Smim29, Nedd9, Pklr, Rnf6, Ugt2b1, Fam43a, Dhrs7, Gtf3c3, Eloa2l, Rrm1, Sh3yl1, Acp1, Ndufaf5, Esf1, Abhd16a, Tm4sf4, Zfp428, Myorg, Cpn1, Iars1, Dlst,
Lancl2, Wnk4, Eif3c, Prpf4b, Chchd6, Nrbp1, Tmem205, Ccdc159, Usp22, Svip, Cd2bp2, Ppt2, Uqcc6, Dpyd, Ranbp2, Mospd3, Ube2f, Fuz, Marchf8, Scfd2, Tmem168, Polr1h, Coq5, Uqcrc2, Rhbdd3,
Ewsr1, Rtn4ip1, Qrsl1, Cuta, Ociad1, Mbtps2, Zfp472, Vps33a, LOC499584, Tmem65, Harbi1, Atg13, Vgll4, Cabin1, Vps53, Slc23a1, Mgat1, Cyp2c22, Vps25, Rbms1, Mnat1, Eapp, Cdkn2aip, Pigq, Nup153,
Zhx1, Tmbim4, Sec13, Mmadhc, Fam204a, Clpb, Mrpl44, Atl3, Mapkapk5, Lonp1, Cep78, Hexa, Pcid2, Paxx, Exosc4, Cul4a, Ccz1, Zfp870, Rmdn3, Coq8b, Trmu, Atad2, Dynlt2b, Rps3a, Npas4,
Dnajb9, Chmp3, Mrpl30, Mitd1, Dhx38, Tmed7, Eif1a, Cops8, Wdr45b, Poglut2, Rrp9, Parp3, C17h6orf62, Eif3b, Gsto1, Cdk5rap1, Tnrc18, Mdh1b, Ergic2, Cnot9, Atg16l1, Arpc3, Mcm7, F2, Ap4m1,
Sf3b2, Rnf139, Recql, Golt1b, Atf7, Armc9, Ankrd37, Suco, Rnf166, Pms1, Ormdl1, Opa1, Mrpl20, Metap2, Ctu2, Cox6c, Copb1, Xrcc2, Mettl18, Firrm, Gtf3c6, Tspan12, Smpd4, Eps8l2, Arf4,
Tuba1a, Tm9sf2, Ano6, Znrd2, Vps28, Uspl1, Nsmce4a, Hm13, Ndufa9, Kif11, Ddx46, Ndufa10, Tk1, Rtcb, Dcph1, Zfat, Zbtb40, Tigd5, Ptcd3, Polr1a, Ncoa4, Bbs5, Sarnp, Ormdl2, Lsg1,
Rangap1, Med20, Dus1l, Bysl, Wdr12, Uchl3, Tmem209, Stx4, Ssmem1, Snf8, Smim26, Rpl37, Psma6, Orc4, Mbl2, Hspa4, Eif3f, Cnnm2, Carf, Wdr74, Uap1l1, Tatdn3, Prim1, Pnpla7, Pik3c2g,
Nsl1, Mvk, Mrpl41, Mns1, Hemk1, Zc3h6, Ttc1, Osbpl1a, Gsdmd, Mims2, Ahsg, Zdhhc16, Sec23ip, Cox19, Adck5, Ttc4, Snrnp70, Vps51, Nat10, Gon4l, Sec31a, Nudt5, Lrpprc, Gtf2h3, Gadd45g,
Eif2b1, Cdc123, Asf1a, Riok1, Kif3b, Hmgb2, Fam133b, Cage1, Sertad1, Klf15, Hsph1, Tubgcp6, Ddx17, Clp1, Snrpg, Smarca4, Rnf7, Msrb2, Ccdc34, Nop2, Ncln, Abcb6, Tmem183a, Mettl5, Frg1,
B3gat3, Ankrd17, Vps50, Trmt13, Tob2, Tbp, Slmap, Septin7, Sass6, Rraga, Rpl9, Psmb2, Pnrc2, Mms22l, Maip1, Lias, Elp5, Elp1, Eif3el1, Dync2h1, Dcun1d5, Dcakd, Ctdnep1, Ccnc, Atg101,
Arih1, Rnf141, Ranbp6, Proser3, Mrpl21, Jtb, Ighmbp2, Hspb6, Dcp1a, Pstk, Naca, Gpn3, Fam216a, Ddx41, Cenpu, Ccdc62, Wdr31, Vdac3, Tmx1, Saraf, Ndufs1, Exoc6b, Eef1b2, Rpl18, Psmd5,
Polr3b, Phlpp1, Napsa, Mad1l1, Isy1, Gng7, Fnbp4, Atp6v0c, Xpnpep1, Rps13, Pdlim4, Ndufb3, Mertk, Hycc2, Dguok, Yif1a, Prmt5, Pdss2, Nipsnap3b, Jagn1, Dnajb6, Acp2, Trak2, Stradb, Snx5,
RT1-CE7, RT1-CE11, Mgme1, Gin1, Retreg2, Ptpn4, Mterf4, Mob4, Krr1, Cnppd1, Tbc1d12, Fastkd1, Fam219a, Dnai1, Dhx16, Comtd1, Vmac, Tuba1c, Trmt6, Taf5, Snx1, Rps6kb2, Rabl2, Oxr1, Nek2,
Ndufa5, Ndufa11, Med27, Mcm8, Srp19, Ptcd1, Cpsf4, Brca2, Aacs, Tsga10, Shld2, Rpl21, Rpl13a, Rabggta, Nudcd2, Hmmr, Glud1, Fadd, Zdhhc1, Chchd2l2, Xkr5, Tsen15, Spg11, Sec24a, Sar1b,
Rad51, Psma1, Proser1, Ppp2r5e, Nptn, Nmnat1, Nfe2l2, Mrpl55, Slc71a2, Magohb, Lzic, Lactb2, Hnrnpab, Gnpda1, Gars1, Dmap1, Cops2, Cacybp, Bloc1s6, Anapc10, Abce1, Yipf3, Tpx2, Rps12l4, Polr1c,
Pip4p1, Msh2, Arl1, Tgoln2, Slc35b4, Gcc2, Cnot4, Cdk5, Spink4, Rpusd4, Ppme1, Naa25, Lhpp, Ing3, Gnl3, Gemin7, Flt3lg, Fkbpl, C2cd3, Zc3h11a, Vps4b, Stat1, Mcoln1, Cfap20, Ccdc93,
Rpl31, Raf1, Pcm1, Pcbp2, Gins4, Dtymk, Arf3, Tmco1, Sf1, Sec23b, Ralb, Hgfac, Cuedc2, Atg9a, Ankzf1, Ankrd22, Vegfa, Tut1, Stk25, Ric8a, Lmtk2, Dio1, Crebl2, Bet1l, Sap30bp,
Recql5, Bub1b, Tpr, Selenoi, Cdk5r1, Zfp637, Pip5k1a, Nap1l4, Inava, Bri3, Sumo1, Ssna1, Smndc1, Rpp14, Larp1bl, Iscu, Cdk6, Anapc2, Zfp638, Wwp2, Triap1, Top1, Tmem260, Srsf1, Srsf11,
Spice1, Slc25a25, Sf3b1, Rmdn1, Rab29, Pprc1, Pold3, Nsun6, Ndufb5, Mrpl47, Mpp1, Med23, Lnpk, Gtf3c2, Gatc, Fbxo9, Emc7, Dhx33, Crbn, Cnot10, Atp7b, Amdhd2, Alg1, Alg11, Adat1,
Yars2, Tkfc, Rab5if, Parp1, Klhdc2, Ddb1, Atp5mc3, Tmem134, Sp1, Polr2m, Msmo1, Med6, Lrrc51, Klhl7, Gemin6, Fam174a, Cd164, Calr, Calm3, Ankrd39, Tmem38a, Cdc50a, Sult1c2a, Smim7, Rac1,
Nuf2, Mkln1, Lman2l, Ier5, Xtbd1, Ccnt1, Anxa4, Ikbkb, C9, Zfp292, Slc25a3, RT1-A3, Nqo1, Mapk9, Hibch, Gpr155, Ttc7a, Serbp1, Phb2, Map7d1, Kin, Hspa9, Emg1, Eif2d, Atp5f1c,
Tubd1, Thumpd3, Rps6kb1, Psmb7, Ndufs3, Letm2, Kbtbd4, Derl1, Slc17a2, Pck1, Nsfl1c, Ncald, Mrs2, Aen, Tmed2, Phf5a, Mrpl12, Kitlg, Fkbp7, Aco2, Slc39a10, Pik3r2, Mettl26, Ide, Zfand2a,
Xpot, Vps18, Rpusd3, Prpf18, Creb1, Ap3d1, Zfp672, Yipf6, Ube2b, Tsacc, Trpc4ap, Tgds, Tbl3, Rps5, Rps29, Rfc4, Psmd12, Polr2k, Orc5, Npm1, Ndrg3, Mtf2, Lsm8, Kctd9, Ints2,
Hmox1, Gosr1, Fggy, Ezh2, Ercc8, Disp2, Ddost, Cenpt, Cdca2, Cct3, Ccdc43, Becn1, Akirin2, Usp20, Unc50, Trip12, Tor1aip2, Tecpr1, Stxbp3, Rps19bp1, C3h9orf78, Nr0b2, Napb, Lsm4, Fbxo36,
Coa5, Akap8l, Wbp1l, Usp38, Rpl19, Rbm6, Rabac1, Nanp, Krit1, Cmtr1, Ankib1, Tmem60, Stn1, Phtf2, Nmt1, Nek4, Xpnpep3, St13, Sfxn3, Rpn2, Ptdss1, Pnkd, Nucks1, Ncoa5, Mterf3,
Il17rc, Gtpbp10, Chchd1, Aamp, Zfp133, Wipi2, Uqcrh, Nme1, Ndufa6, Lrwd1, Lrrc41, Alkbh4, Zfp513, Slc33a2, Mcm10, Mafk, Rnf216, Pex6, Mea1, Klhdc3, Il6r, Gucd1, G3bp2, Ube2a, Tle1,
Tbc1d8, Steep1, Pdrg1, Igfbp1, Fkbp1a, Dpf2, Borcs5, Spns1, Sh2d4a, Lamtor1, Inafm1, Idh1, Gmcl1, Styxl1, Rpe, Phf7, Mdh2, Lipt1, Ino80e, Hirip3, Gle1, Cstf3, Cdc37l1, Bcl2l13, Bap1,
Zfp668, Ppp1r3c, Zfp207, Ubb, Tspyl2, Tspyl1, Tapbpl, Snx19, Snrpa1, Slc16a13, Sf3a3, Sec22b, Scfd1, Rtel1, Rptor, Rad21, P4ha1, Naxe, Mphosph10, Mnt, Mlec, Med26, Mcee, Lsm11, Ints14,
Ift172, Fbxo33, Fam53a, Dnajc16, Dhx8, Daglb, Chka, Cdk11b, Ccnj, Atpaf2, Asmtl, Armc1, Arl14ep, Akap17a, Agxt2, Aatf, Tmem9, Tf, Odf2, Hes6, Rnf187, Ppp1r12b, Mrpl22, Mad2l1, Itgb1bp1,
Dnaja1, Cpsf3, Cenpq, Appl2, Ssbp1, Nudt9, Nabp1, Mettl6, Ints10, Hjurp, Eaf1, Bpgm, Arl4d, C12h12orf43, Kdm3a, Gtf2h4, Dync2i2, Cyb5a, Cdipt, Zkscan5, Slc38a7, Pum3, Pfkl, Lta4h, Hspa5

Factor: Tcf7l2 (transcription factor 7 like 2)
